microRNA set: GO0006983 er overload response
Species: Rattus norvegicus
Database: miEAA, miRWalk GO mature

microRNAs (5):
rno-miR-30a-5p, rno-miR-30b-5p, rno-miR-30c-5p, rno-miR-30d-5p, rno-miR-30e-5p
